Set: snare
Organism: Homo sapiens
Source: Harmonizome dataset GeneRIF Biological Term Annotations
Set type: biological term
Association: gene-biological term associations from literature-supported statements describing functions of genes
Measurement: association by literature curation
Acting as a marker to identify a membrane and interacting selectively with one or more SNAREs on another membrane to mediate membrane fusion. (Gene Ontology, GO_0005484)

Genes (51):
- AGFG1 (ArfGAP with FG repeats 1)
- ANKRD27 (ankyrin repeat domain 27)
- BET1L (Bet1 golgi vesicular membrane trafficking protein like)
- CACNA1A (calcium voltage-gated channel subunit alpha1 A)
- CADPS (calcium dependent secretion activator)
- CFTR (CF transmembrane conductance regulator)
- CLINT1 (clathrin interactor 1)
- CLN3 (CLN3 lysosomal/endosomal transmembrane protein, battenin)
- COG6 (component of oligomeric golgi complex 6)
- CPLX1 (complexin 1)
- GOLGA5 (golgin A5)
- GOSR1 (golgi SNAP receptor complex member 1)
- LYST (lysosomal trafficking regulator)
- NAPA (NSF attachment protein alpha)
- NEWENTRY
- NSF (N-ethylmaleimide sensitive factor, vesicle fusing ATPase)
- OGT (O-linked N-acetylglucosamine (GlcNAc) transferase)
- PTPN1 (protein tyrosine phosphatase non-receptor type 1)
- PUM2 (pumilio RNA binding family member 2)
- RINT1 (RAD50 interactor 1)
- SCAMP5 (secretory carrier membrane protein 5)
- SCYL2 (SCY1 like pseudokinase 2)
- SEC22B (SEC22 homolog B, vesicle trafficking protein)
- SLC12A3 (solute carrier family 12 member 3)
- SNAP23 (synaptosome associated protein 23)
- SNAP25 (synaptosome associated protein 25)
- SNAP29 (synaptosome associated protein 29)
- SNAP91 (synaptosome associated protein 91)
- SNAR-E (small NF90 (ILF3) associated RNA E)
- SNCA (synuclein alpha)
- STX17 (syntaxin 17)
- STX18 (syntaxin 18)
- STX1A (syntaxin 1A)
- STX3 (syntaxin 3)
- STX6 (syntaxin 6)
- STX8 (syntaxin 8)
- STXBP1 (syntaxin binding protein 1)
- STXBP2 (syntaxin binding protein 2)
- VAMP1 (vesicle associated membrane protein 1)
- VAMP2 (vesicle associated membrane protein 2)
- VAMP7 (vesicle associated membrane protein 7)
- VAMP8 (vesicle associated membrane protein 8)
- VPS33B (VPS33B late endosome and lysosome associated)
- VPS52 (VPS52 subunit of GARP complex)
- VPS53 (VPS53 subunit of GARP complex)
- VPS54 (VPS54 subunit of GARP complex)
- VTI1A (vesicle transport through interaction with t-SNAREs 1A)
- VTI1B (vesicle transport through interaction with t-SNAREs 1B)
- WNK4 (WNK lysine deficient protein kinase 4)
- YKT6 (YKT6 vesicular SNARE protein)
- ZW10 (zw10 kinetochore protein)
